Gene set: GDI1
Species: Homo sapiens
Database: Enrichr library BioPlex 2017
Set type: proteins that physically interact with the named protein or belong to its complex
Resource: http://bioplex.hms.harvard.edu/

Genes (32):
- RAB6B (RAB6B, member RAS oncogene family)
- RAB5B (RAB5B, member RAS oncogene family)
- RAB7A (RAB7A, member RAS oncogene family)
- RAB2A (RAB2A, member RAS oncogene family)
- RAB1A (RAB1A, member RAS oncogene family)
- RASEF (RAS and EF-hand domain containing)
- RAB11A (RAB11A, member RAS oncogene family)
- RAB18 (RAB18, member RAS oncogene family)
- RAB35 (RAB35, member RAS oncogene family)
- RAB8A (RAB8A, member RAS oncogene family)
- RAB8B (RAB8B, member RAS oncogene family)
- USP25 (ubiquitin specific peptidase 25)
- RAB13 (RAB13, member RAS oncogene family)
- RAB24 (RAB24, member RAS oncogene family)
- RAB5A (RAB5A, member RAS oncogene family)
- RAB10 (RAB10, member RAS oncogene family)
- RAB12 (RAB12, member RAS oncogene family)
- RAB32 (RAB32, member RAS oncogene family)
- RAB22A (RAB22A, member RAS oncogene family)
- RAB21 (RAB21, member RAS oncogene family)
- RAB2B (RAB2B, member RAS oncogene family)
- RAB31 (RAB31, member RAS oncogene family)
- RAB5C (RAB5C, member RAS oncogene family)
- GDI2 (GDP dissociation inhibitor 2)
- RAB3A (RAB3A, member RAS oncogene family)
- RAB14 (RAB14, member RAS oncogene family)
- RAB6A (RAB6A, member RAS oncogene family)
- RAB34 (RAB34, member RAS oncogene family)
- RAB1B (RAB1B, member RAS oncogene family)
- RAB4B (RAB4B, member RAS oncogene family)
- RAB9A (RAB9A, member RAS oncogene family)
- RAB4A (RAB4A, member RAS oncogene family)
